phosphoric diester hydrolase activity
Aspergillus nidulans FGSC A4, Gene Ontology annotations

Catalysis of the hydrolysis of a phosphodiester to give a phosphomonoester and a free hydroxyl group.

Identifier: GO:0008081
Parent terms: is a phosphoric ester hydrolase activity
Child terms with annotated genes: cyclic-nucleotide phosphodiesterase activity (6); phosphodiesterase I activity (1); C-type glycerophospholipase activity (8); D-type glycerophospholipase activity (6); sphingomyelin phosphodiesterase activity (2); glycerophosphodiester phosphodiesterase activity (3); glycerophosphocholine phosphodiesterase activity (2); tyrosyl-DNA phosphodiesterase activity (3)
Aspect: molecular function
Evidence codes: IBA biological aspect of ancestor; IEA electronic annotation

Genes annotated directly (2):
- ANIA_03947 (DNA-(apurinic or apyrimidinic site) lyase APN1): enables, IBA
- ANIA_04736 (DNA-(apurinic or apyrimidinic site) lyase APN2): enables, IBA

Genes annotated directly: enables, IEA (11):
pdeB, ANIA_00664, ANIA_02947, ANIA_08808, ANIA_00484, ANIA_00137, ANIA_06583, ANIA_02145, ANIA_05903, ANIA_01296, phoC

Genes annotated directly: enables, IBA; IEA (5):
- ANIA_01330 (uncharacterized protein)
- ANIA_01855 (uncharacterized protein)
- ANIA_03636 (phosphatidylinositol-specific phospholipase C)
- ANIA_06382 (phosphatidylinositol-specific phospholipase C domain-containing protein)
- ANIA_07970 (phosphatidylinositol-specific phospholipase C domain-containing protein)

Further genes annotated to more specific terms (21):
ANIA_00392, ANIA_02476, ANIA_02637, ANIA_03132, ANIA_08546, ANIA_10532, ANIA_08812, ANIA_10421, ANIA_07142, pld2, rglC, pld3, ANIA_02586, ANIA_07691, pldA, pdeA, ANIA_00464, ANIA_03927, ANIA_04055, ANIA_06678, ANIA_02336
